# PMC9942875-mmc5.xlsx-non-JAK1 gRNAs-Gene JAK1

Organism: Homo sapiens
Source: Enrichr library Rummagene kinases
Set type: gene sets mined from supplementary tables of open-access papers
Resource: https://rummagene.com/

Genes (25):
- ABCG8 (ATP binding cassette subfamily G member 8)
- CDC5L (cell division cycle 5 like)
- CLCA1 (chloride channel accessory 1)
- CLTC (clathrin heavy chain)
- CRNKL1 (crooked neck pre-mRNA splicing factor 1)
- DCAF4 (DDB1 and CUL4 associated factor 4)
- DCAF4L1 (DDB1 and CUL4 associated factor 4 like 1)
- DCAF4L2 (DDB1 and CUL4 associated factor 4 like 2)
- DDX47 (DEAD-box helicase 47)
- DMRT1 (doublesex and mab-3 related transcription factor 1)
- EFTUD2 (elongation factor Tu GTP binding domain containing 2)
- EIF4A1 (eukaryotic translation initiation factor 4A1)
- GK2 (glycerol kinase 2)
- MMP20 (matrix metallopeptidase 20)
- PDILT (protein disulfide isomerase like, testis expressed)
- PNLIPRP1 (pancreatic lipase related protein 1)
- PSMB6 (proteasome 20S subunit beta 6)
- PSMD2 (proteasome 26S subunit ubiquitin receptor, non-ATPase 2)
- SEC13 (SEC13 homolog, nuclear pore and COPII component)
- SF3A1 (splicing factor 3a subunit 1)
- SF3B2 (splicing factor 3b subunit 2)
- SF3B3 (splicing factor 3b subunit 3)
- SLC39A12 (solute carrier family 39 member 12)
- TGM6 (transglutaminase 6)
- TRPV5 (transient receptor potential cation channel subfamily V member 5)

Study: PMC9942875
